# papillary thyroid carcinoma

Organism: Mus musculus
Source: Alliance of Genome Resources disease annotations
Evidence codes: IEA electronic annotation; TAS traceable author statement

A differentiated thyroid gland carcinoma that is characterized by the small mushroom shape of the tumor which has a stem attached to the epithelial layer and arises from the follicular cells of the thyroid gland.

Associated genes (28):
- Rap1gap (Rap1 GTPase-activating protein): marker via orthology, IEA based on RAP1GAP (Hsa)
- Foxe1 (forkhead box E1): implicated via orthology, IEA based on FOXE1 (Hsa)
- Atm (ataxia telangiectasia mutated): implicated via orthology, IEA based on ATM (Hsa)
- Ctnnb1 (catenin beta 1): marker via orthology, IEA based on CTNNB1 (Hsa)
- Brd4 (bromodomain containing 4): marker via orthology, IEA based on BRD4 (Hsa)
- Cbx7 (chromobox 7): marker via orthology, IEA based on CBX7 (Hsa)
- Rrs1 (ribosome biogenesis regulator 1): implicated via orthology, IEA based on RRS1 (Sce)
- Nras (Nras proto-oncogene, GTPase): implicated via orthology, IEA based on NRAS (Hsa)
- Tpm3 (tropomyosin 3, gamma): marker via orthology, IEA based on TPM3 (Hsa)
- Runx3 (runt related transcription factor 3): marker via orthology, IEA based on RUNX3 (Hsa)
- Cat (catalase): marker via orthology, IEA based on CAT (Hsa)
- Hras (Hras proto-oncogene, GTPase): implicated via orthology, IEA based on HRAS (Hsa)
- Kmt2d (lysine (K)-specific methyltransferase 2D): implicated via orthology, IEA based on KMT2D (Hsa)
- Camk2n1 (calcium/calmodulin-dependent protein kinase II inhibitor 1): marker via orthology, IEA based on CAMK2N1 (Hsa)
- Rxrg (retinoid X receptor gamma): marker via orthology, IEA based on RXRG (Hsa)
- Habp2 (hyaluronic acid binding protein 2): implicated via orthology, IEA based on HABP2 (Hsa)
- Wdr3 (WD repeat domain 3): implicated via orthology, IEA based on WDR3 (Hsa)
- Trp53 (transformation related protein 53): implicated via orthology, IEA based on TP53 (Hsa)
- Nkx2-1 (NK2 homeobox 1): implicated via orthology, IEA based on NKX2-1 (Hsa)
- Minpp1 (multiple inositol polyphosphate histidine phosphatase 1): implicated via orthology, IEA based on MINPP1 (Hsa)
- Xrcc1 (X-ray repair complementing 1): implicated via orthology, IEA based on XRCC1 (Hsa)
- Myc (Myc proto-oncogene, bHLH transcription factor): marker via orthology, IEA based on MYC (Hsa)
- Braf (B-Raf proto-oncogene, serine/threonine kinase): implicated, TAS (Braf<tm1Cpri>) PMID:21220306; TAS (Braf<tm1Mmcm>) PMID:21512141 | implicated via orthology, IEA based on BRAF (Hsa); IEA based on BRAF (Hsa), Braf (Rno)
- Srgap1 (SLIT-ROBO Rho GTPase activating protein 1): implicated via orthology, IEA based on SRGAP1 (Hsa)
- Ccnd1 (cyclin D1): marker via orthology, IEA based on CCND1 (Hsa)
- Plau (plasminogen activator, urokinase): marker via orthology, IEA based on PLAU (Hsa)
- Lef1 (lymphoid enhancer binding factor 1): marker via orthology, IEA based on LEF1 (Hsa)
- Cdh1 (cadherin 1): marker via orthology, IEA based on CDH1 (Hsa)

Identifier: DOID:3969
Synonyms: familial nonmedullary thyroid cancer; nonmedullary thyroid carcinoma; NONMEDULLARY THYROID CARCINOMA, PAPILLARY; PACT; papillary carcinoma of the thyroid gland; papillary carcinoma of thyroid
Parent terms: is a differentiated high-grade thyroid carcinoma; is a papillary adenocarcinoma
